Compound: ripretinib
Species: Homo sapiens
Database: DrugCentral

Targets (6):
- KIT (KIT proto-oncogene, receptor tyrosine kinase): inhibitor; mechanism of action; pIC50 8.52; kinase
- CSF1R (colony stimulating factor 1 receptor): inhibitor; pIC50 6.91; kinase
- TEK (TEK receptor tyrosine kinase): inhibitor; pIC50 8.27; kinase
- KDR (kinase insert domain receptor): inhibitor; pIC50 8.47; kinase
- PDGFRA (platelet derived growth factor receptor alpha): inhibitor; mechanism of action; pIC50 8.44; kinase
- PDGFRB (platelet derived growth factor receptor beta): inhibitor; pIC50 8.05; kinase
